# Regulation of FZD by ubiquitination

Organism: Rattus norvegicus
Source: Reactome, Enrichment Map gene sets
Note: members projected from human orthologs

Genes (20):
- Fzd4 (frizzled class receptor 4)
- Fzd5 (frizzled class receptor 5)
- Fzd6 (frizzled class receptor 6)
- Fzd8 (frizzled class receptor 8)
- Lgr5 (leucine rich repeat containing G protein coupled receptor 5)
- Lgr6 (leucine-rich repeat-containing G protein-coupled receptor 6)
- Lrp5 (LDL receptor related protein 5)
- Lrp6 (LDL receptor related protein 6)
- Rnf43 (ring finger protein 43)
- Rps27a (ribosomal protein S27a)
- Rspo1 (R-spondin 1)
- Rspo2 (R-spondin 2)
- Rspo3 (R-spondin 3)
- Rspo4 (R-spondin 4)
- Ubb (ubiquitin B)
- Ubbl1 (ubiquitin B like 1)
- Ubc (ubiquitin C)
- Usp8 (ubiquitin specific peptidase 8)
- Wnt3a (Wnt family member 3A)
- Znrf3 (zinc and ring finger 3)

Identifier: R-RNO-4641263.1
